# thioredoxin-disulfide reductase complex

Organism: Macaca mulatta
Source: Gene Ontology annotations
Aspect: cellular component
Evidence codes: IEA electronic annotation

A protein complex which is capable of thioredoxin-disulfide reductase activity.

Genes annotated directly (1):
- TXNRD1 (thioredoxin reductase 1): part of, IEA

Identifier: GO:1902515
Parent terms: is a oxidoreductase complex
